# acyl-CoA 6-desaturase activity

Organism: Danio rerio
Source: Gene Ontology annotations
Aspect: molecular function
Evidence codes: IEA electronic annotation

Catalysis of the introduction of a cis double bond at carbon 6 of acyl-CoAs, introducing a new double bond between a pre-existing double bond and the carboxyl-end of the fatty acid. Specific reactions include: (9Z,12Z)-octadecadienoyl-CoA + 2 Fe(II)-[cytochrome b5] + 2 H+ + O2 = (6Z,9Z,12Z)-octadecatrienoyl-CoA + 2 Fe(III)-[cytochrome b5] + 2 H2O; and (9Z,12Z,15Z)-octadecatrienoyl-CoA + 2 Fe(II)-[cytochrome b5] + O2 + 2 H+ = (6Z,9Z,12Z,15Z)-octadecatetraenoyl-CoA + 2 Fe(III)-[cytochrome b5] + 2 H2O.

Genes annotated directly (1):
- fads2 (fatty acid desaturase 2): enables, IEA

Identifier: GO:0016213
Synonyms: linoleoyl CoA desaturase activity; linoleoyl-CoA desaturase activity; linoleoyl-coenzyme A desaturase activity
Parent terms: is a acyl-CoA desaturase activity
